# endothelial cell chemotaxis to fibroblast growth factor

Organism: Homo sapiens
Source: miEAA, miRPathDB GO Biological process mature

microRNAs (1):
hsa-miR-503-5p
